Organism: Homo sapiens
Source: singleCellBase
Tissue: Embryos

Markers, PMID 33340451 (2):
PF4, PPBP

Cell type: Platelet, Embryos
Papers: Decoding Human Megakaryocyte Development
